# lactosylceramide biosynthetic process

Organism: Rattus norvegicus
Source: Gene Ontology annotations
Aspect: biological process
Evidence codes: IEA electronic annotation; ISO sequence orthology; ISS sequence or structural similarity

The chemical reactions and pathways resulting in the formation of lactosylceramides that begins with the synthesis of a disaccharide core 4-Gal-beta-1,4-Glc-ceramide. This core can be further elongated with the sequential addition of various carbohydrate units and is also the precursor for the synthesis of gangliosides, globosides and isoglobosides.

Genes annotated directly (2):
- B4galt4 (beta-1,4-galactosyltransferase 4): involved in, ISS; IEA; ISO
- B4galt6 (beta-1,4-galactosyltransferase 6): involved in, IEA; ISO

Identifier: GO:0001572
Synonyms: lacto-series glycosphingolipid biosynthesis; lactosylceramide anabolism; lactosylceramide biosynthesis; lactosylceramide formation; lactosylceramide synthesis
Parent terms: is a glycosphingolipid biosynthetic process; is a ceramide biosynthetic process
